Organism: Mus musculus
Source: Enrichr library Azimuth 2023
Set type: marker genes of a cell type
Resource: https://azimuth.hubmapconsortium.org/

Genes (9):
Ptprg, Slc2a1, Bsg, Mecom, Sgms1, Adgrl4, Slco1a4, Sptbn1, Klf2

Gene list: Mouse Motor Cortex-cross-species cluster-Endothelial Cell
